Organism: Mus musculus
Source: MSigDB 2026.2.Mm, GO biological process

Members (19):
Abcb6 Abcc2 Abcg2 Abcg3 Atp7a Atp7b Cat Mt1 Mt2 Mt3 Mt4 Muc2 Park7 Slc11a1 Slc30a1 Slc30a10 Slc30a3 Slc39a8 Txn1

Set: GOBP_DETOXIFICATION_OF_INORGANIC_COMPOUND
detoxification of inorganic compound
Exact source: GO:0061687
